Organism: Saccharomyces cerevisiae S288C
Source: Gene Ontology annotations
Aspect: biological process
Evidence codes: HMP high-throughput mutant phenotype; IBA biological aspect of ancestor; IEA electronic annotation; IGI genetic interaction; IMP mutant phenotype

Genes annotated directly (62):
- ARP1 (actin-related protein 1): involved in, IMP PMID:41398407
- BFA1 (Bfa1p): involved in, IMP PMID:41398407
- BUB1 (protein kinase BUB1): involved in, IMP PMID:41398407
- BUB2 (Bub2p): involved in, IMP PMID:41398407
- BUB3 (Bub3p): involved in, IMP PMID:41398407
- CBF1 (Cbf1p): involved in, HMP PMID:41398407
- CDC45 (DNA replication initiation factor CDC45): involved in, IMP PMID:20516198; IBA
- CDC7 (serine/threonine protein kinase CDC7): involved in, IMP PMID:20516198; IBA
- CTF4 (chromatin-binding protein CTF4): involved in, IMP PMID:20516198
- CTI6 (Cti6p): involved in, IMP PMID:41398407
- DOA1 (Doa1p): involved in, IMP PMID:41398407
- DOT1 (histone methyltransferase DOT1): involved in, IMP PMID:41398407
- DOT6 (Dot6p): involved in, HMP PMID:41398407
- DPB11 (protein kinase activating protein DPB11): involved in, IMP PMID:20516198
- EAF1 (Eaf1p): involved in, IMP PMID:41398407
- JNM1 (Jnm1p): involved in, IMP PMID:41398407
- MAD2 (spindle checkpoint protein MAD2): involved in, IMP PMID:41398407
- MCM10 (Mcm10p): involved in, IMP PMID:20516198
- MCM2 (MCM DNA helicase complex subunit MCM2): involved in, IMP PMID:20516198; IBA; IEA
- MCM3 (MCM DNA helicase complex subunit MCM3): involved in, IMP PMID:20516198; IBA; IEA
- MCM4 (MCM DNA helicase complex subunit MCM4): involved in, IMP PMID:20516198; IBA; IEA
- MCM5 (MCM DNA helicase complex subunit MCM5): involved in, IMP PMID:20516198; IBA; IEA
- MCM6 (MCM DNA helicase complex subunit MCM6): involved in, IMP PMID:20516198; IBA; IEA
- MCM7 (DNA replication licensing factor MCM7): involved in, IMP PMID:20516198; IBA; IEA
- MRE11 (MRX complex nuclease subunit): involved in, IGI with YKU70 PMID:17321803; IMP PMID:17321803
- MUS81 (Mus81p): involved in, IGI with YEN1 PMID:23071463; IMP PMID:23071463; IBA
- NUM1 (Num1p): involved in, IMP PMID:41398407
- NUP188 (Nup188p): involved in, IMP PMID:41398407
- PHO85 (cyclin-dependent serine/threonine-protein kinase PHO85): involved in, IMP PMID:41398407
- PIF1 (DNA helicase PIF1): involved in, IMP PMID:24025772
- POL32 (DNA polymerase delta subunit POL32): involved in, IMP PMID:17671506
- PSF1 (DNA replication protein PSF1): involved in, IMP PMID:20516198
- PSF2 (DNA replication protein PSF2): involved in, IMP PMID:20516198; IBA
- PSF3 (DNA replication protein PSF3): involved in, IMP PMID:20516198
- RAD51 (recombinase RAD51): acts upstream of or within, IMP PMID:14993274; IMP PMID:15657422
- RAD52 (recombinase RAD52): involved in, IMP PMID:17096599
- RPD3 (histone deacetylase RPD3): involved in, IMP PMID:41398407
- RTT105 (Rtt105p): involved in, IMP PMID:34140406
- SAP30 (Sap30p): involved in, IMP PMID:41398407
- SDC1 (Sdc1p): involved in, HMP PMID:41398407
- SLD2 (Sld2p): involved in, IMP PMID:20516198; IBA
- SLD3 (Sld3p): involved in, IMP PMID:20516198; IBA
- SLD5 (DNA replication protein SLD5): involved in, IMP PMID:20516198; IBA
- SLG1 (Slg1p): involved in, IMP PMID:41398407
- SLT2 (mitogen-activated serine/threonine-protein kinase SLT2): involved in, IMP PMID:41398407
- SLX4 (Slx4p): involved in, IGI with YEN1 PMID:23071463
- SNF12 (Snf12p): involved in, IMP PMID:41398407
- SNF6 (Snf6p): involved in, IMP PMID:41398407
- SNF8 (ESCRT-II subunit protein SNF8): involved in, HMP PMID:41398407
- SOK2 (Sok2p): involved in, IMP PMID:41398407
- SRS2 (DNA helicase SRS2): involved in, IMP PMID:29176630
- TAH11 (Tah11p): involved in, IMP PMID:20516198
- UME1 (Ume1p): involved in, IMP PMID:41398407
- VAM7 (Vam7p): involved in, HMP PMID:41398407
- VPS1 (dynamin-like GTPase VPS1): involved in, HMP PMID:41398407
- VPS20 (ESCRT-III subunit protein VPS20): involved in, HMP PMID:41398407
- VPS25 (ESCRT-II subunit protein VPS25): involved in, HMP PMID:41398407
- VPS28 (ESCRT-I subunit protein VPS28): involved in, HMP PMID:41398407
- VPS3 (CORVET complex subunit VPS3): involved in, HMP PMID:41398407
- VPS4 (AAA family ATPase VPS4): involved in, HMP PMID:41398407
- VPS41 (Vps41p): involved in, HMP PMID:41398407
- YKU70 (ATP-dependent DNA helicase YKU70): involved in, IGI with RAD51 PMID:17321803; IGI with MRE11 PMID:17321803; IMP PMID:17321803

GO term: double-strand break repair via break-induced replication
The error-free repair of a double-strand break in DNA in which the centromere-proximal end of a broken chromosome searches for a homologous region in an intact chromosome. DNA synthesis initiates from the 3' end of the invading DNA strand, using the intact chromosome as the template, and progresses to the end of the chromosome.
Identifier: GO:0000727
Parent terms: is a double-strand break repair via homologous recombination
